Relations of Homo sapiens RPS2 in MSigDB transcription factor motif sets, through Pathway Commons

RPS2 has its expression controlled by ARNT; MAX; MYC.